Organism: Rattus norvegicus
Source: miEAA, GO Annotations indirect mature

microRNAs (9):
- rno-miR-150-5p
- rno-miR-203a-3p
- rno-miR-221-3p
- rno-miR-222-3p
- rno-miR-24-3p
- rno-miR-29a-3p
- rno-miR-29b-3p
- rno-miR-34a-3p
- rno-miR-34a-5p

microRNA set: tube formation (GO:0035148)
